Organism: Homo sapiens
Source: miEAA, miRTarBase mature

microRNAs (1):
hsa-miR-335-5p

microRNA set: FAM167A-AS1
